Organism: Mus musculus
Source: miEAA, miRTarBase mature

microRNAs (5):
mmu-miR-340-5p, mmu-miR-301b-3p, mmu-miR-124-3p, mmu-miR-17-5p, mmu-miR-181a-5p

microRNA set: Fcho2
